microRNA set: plasma membrane organization (GO:0007009)
Species: Homo sapiens
Database: miEAA, GO Annotations indirect mature

microRNAs (216):
hsa-miR-5193, hsa-miR-6829-3p, hsa-miR-4324, hsa-miR-653-5p, hsa-miR-3150b-3p, hsa-miR-127-5p, hsa-miR-6797-5p, hsa-miR-887-5p, hsa-miR-615-3p, hsa-miR-1-3p, hsa-miR-183-5p, hsa-miR-6830-5p, hsa-miR-502-3p, hsa-miR-4279, hsa-miR-30c-1-3p, hsa-miR-4784, hsa-miR-3612, hsa-miR-6858-3p, hsa-miR-377-5p, hsa-miR-6742-3p, hsa-miR-650, hsa-miR-4438, hsa-miR-6808-5p, hsa-miR-1910-3p, hsa-miR-206,
hsa-miR-5087, hsa-miR-3122, hsa-miR-3689a-3p, hsa-miR-6872-3p, hsa-miR-766-3p, hsa-miR-375-3p, hsa-miR-26b-5p, hsa-miR-4742-3p, hsa-miR-4293, hsa-miR-670-3p, hsa-miR-7151-3p, hsa-miR-335-5p, hsa-miR-3913-5p, hsa-miR-4790-3p, hsa-miR-4756-5p, hsa-miR-3149, hsa-miR-590-3p, hsa-miR-6849-3p, hsa-miR-4276, hsa-miR-4771, hsa-miR-24-3p, hsa-miR-6893-5p, hsa-miR-544b, hsa-miR-6831-3p, hsa-miR-4308,
hsa-miR-6785-5p, hsa-miR-6749-3p, hsa-miR-8076, hsa-miR-6779-5p, hsa-miR-613, hsa-miR-497-3p, hsa-miR-744-5p, hsa-miR-4762-3p, hsa-miR-6504-3p, hsa-miR-361-3p, hsa-miR-1321, hsa-miR-6507-3p, hsa-miR-218-5p, hsa-miR-4252, hsa-miR-4779, hsa-miR-30b-3p, hsa-miR-3192-3p, hsa-miR-149-3p, hsa-miR-6769b-3p, hsa-miR-4797-5p, hsa-let-7b-5p, hsa-miR-6881-3p, hsa-miR-1304-5p, hsa-miR-204-3p, hsa-miR-3183,
hsa-miR-215-5p, hsa-miR-331-3p, hsa-miR-5588-3p, hsa-miR-4786-5p, hsa-miR-508-5p, hsa-miR-6746-5p, hsa-miR-6791-3p, hsa-miR-877-3p, hsa-miR-6817-3p, hsa-miR-5089-5p, hsa-miR-455-3p, hsa-miR-873-5p, hsa-miR-423-3p, hsa-miR-765, hsa-miR-4723-3p, hsa-miR-3688-3p, hsa-miR-9-5p, hsa-miR-6512-3p, hsa-miR-6765-5p, hsa-miR-7843-3p, hsa-miR-6133, hsa-miR-1200, hsa-miR-2114-3p, hsa-miR-6780a-5p, hsa-miR-940,
hsa-miR-6130, hsa-miR-27a-3p, hsa-miR-4691-5p, hsa-miR-4282, hsa-miR-5186, hsa-miR-6727-3p, hsa-miR-1236-3p, hsa-miR-6807-5p, hsa-miR-767-5p, hsa-miR-204-5p, hsa-miR-195-5p, hsa-miR-4692, hsa-miR-1297, hsa-miR-6858-5p, hsa-miR-1228-3p, hsa-miR-4261, hsa-miR-450a-1-3p, hsa-miR-598-5p, hsa-miR-6776-5p, hsa-miR-4728-5p, hsa-miR-30c-2-3p, hsa-miR-4646-5p, hsa-miR-124-3p, hsa-miR-5007-5p, hsa-miR-193b-3p,
hsa-miR-504-3p, hsa-miR-6799-5p, hsa-let-7a-5p, hsa-miR-661, hsa-miR-4514, hsa-miR-6869-5p, hsa-miR-1827, hsa-miR-190b-5p, hsa-miR-4739, hsa-miR-1267, hsa-miR-5590-5p, hsa-miR-4465, hsa-miR-4756-3p, hsa-miR-6845-3p, hsa-miR-1262, hsa-miR-589-3p, hsa-miR-6506-5p, hsa-miR-3689b-3p, hsa-miR-423-5p, hsa-miR-6513-5p, hsa-miR-8485, hsa-miR-1303, hsa-miR-494-3p, hsa-miR-27b-3p, hsa-miR-5190,
hsa-miR-330-5p, hsa-miR-190a-5p, hsa-miR-542-3p, hsa-miR-4722-3p, hsa-miR-7-5p, hsa-miR-6771-5p, hsa-miR-545-3p, hsa-miR-6883-5p, hsa-miR-7106-5p, hsa-miR-619-5p, hsa-miR-651-3p, hsa-miR-6792-3p, hsa-miR-603, hsa-miR-6823-3p, hsa-miR-4292, hsa-miR-4768-3p, hsa-miR-6127, hsa-miR-4701-3p, hsa-miR-93-5p, hsa-miR-6129, hsa-miR-3689c, hsa-miR-6788-5p, hsa-miR-1301-3p, hsa-miR-6747-3p, hsa-miR-4689,
hsa-miR-6791-5p, hsa-miR-1249-5p, hsa-miR-4786-3p, hsa-miR-6734-3p, hsa-miR-145-5p, hsa-miR-6086, hsa-miR-3672, hsa-miR-216b-3p, hsa-miR-186-5p, hsa-miR-660-3p, hsa-miR-501-3p, hsa-miR-6864-3p, hsa-miR-3679-3p, hsa-miR-769-5p, hsa-miR-34a-5p, hsa-miR-4510, hsa-miR-3192-5p, hsa-miR-92a-3p, hsa-miR-326, hsa-miR-6736-5p, hsa-miR-4284, hsa-miR-1273h-5p, hsa-miR-7977, hsa-let-7e-5p, hsa-miR-1909-5p,
hsa-miR-383-3p, hsa-miR-1227-3p, hsa-miR-503-5p, hsa-miR-98-5p, hsa-miR-6511a-5p, hsa-miR-192-5p, hsa-miR-26a-5p, hsa-miR-6720-5p, hsa-miR-483-3p, hsa-miR-1238-3p, hsa-miR-8088, hsa-miR-4267, hsa-miR-377-3p, hsa-miR-5693, hsa-miR-4314, hsa-miR-7111-3p
